Organism: Homo sapiens
Source: Harmonizome dataset Pathway Commons Protein-Protein Interactions
Set type: interacting protein
Association: protein-protein associations from low-throughput or high-throughput protein-protein interaction data
Measurement: association by data aggregation

Genes (907):
ACACA ACIN1 ACOT9 ACTB ACTBL2 ACTC1 ACTN1 ACTR2 ACTR3 ADNP AGBL1 AGL AGPS AHCY AHNAK AIFM1 AIMP1 AIMP2 AKAP1 AKAP8 AKAP8L ALB ALDH3A2 ALKBH7 ALYREF
AMPD1 ANXA2 AP2M1 API5 ARG1 ARRB1 ARRB2 ARSB ASPH ATAD2 ATAD3A ATG2B ATG3 ATG4B ATG7 ATP1A2 ATP2A3 ATP5F1A ATP5F1B ATP5F1C ATP5F1D ATP5PB ATP5PD ATP9A BAG2
BAG4 BAZ1B BCAS2 BCKDHA BCLAF1 BDH1 BMS1 BRI3BP BRIX1 BYSL C18orf32 C1QBP C8orf33 CAD CALR CALU CAPRIN1 CAPZB CAVIN1 CAVIN3 CBR3 CBS CCAR1 CCDC86 CCT2
CCT3 CCT4 CCT5 CCT6A CCT7 CCT8 CDC42 CDC5L CDK2AP1 CEBPZ CHCHD1 CHD4 CHLSN CIRBP CKAP4 CKB CLPB CLTC CLTCL1 CNN3 CNP COA6 COXFA4 CPSF1 CPSF2
CPSF6 CPSF7 CPT1A CSDE1 CSTB CSTF3 CTCF CTPS1 CTSA CUL3 DAP3 DARS1 DAZAP1 DBN1 DDB1 DDOST DDRGK1 DDX1 DDX17 DDX18 DDX20 DDX21 DDX23 DDX24 DDX28
DDX3X DDX3Y DDX47 DDX5 DDX50 DDX54 DDX56 DDX6 DECR1 DEK DGAT2L7P DHCR24 DHX15 DHX16 DHX30 DHX57 DHX9 DICER1 DKC1 DNAAF4 DNAH2 DNAJA1 DNAJA2 DNAJA3 DNAJB11
DNAJB2 DNAJB6 DNAJC10 DNAJC13 DNAJC9 DNTTIP2 DPY30 DRG1 DSP DUT EBNA1BP2 EED EEF1A1 EEF1A2 EEF1B2 EEF1D EEF1G EEF2 EFTUD2 EIF2S1 EIF2S3 EIF3A EIF3B EIF3C EIF3D
EIF3E EIF3F EIF3G EIF3H EIF3I EIF3K EIF3L EIF3M EIF4A1 EIF4B EIF4G1 EIF4G3 EIF4H EIF5A EIF6 ELAVL1 EMD EMG1 ENO1 ENO2 EP400 EPB41L1 EPB41L5 EPPK1 EPRS1
ERLIN2 ESF1 ESR1 ESYT1 ESYT2 ETV5 EWSR1 EXOSC1 EXOSC10 EXOSC2 EXOSC4 EXOSC5 EXOSC6 EXOSC9 FAM120A FAR1 FASN FASTKD2 FAU FBL FGFBP1 FIP1L1 FLCN FLNA FLNB
FLNC FMR1 FNIP1 FTSJ3 FUBP1 FUBP3 FUS FXR1 G3BP1 G3BP2 GABARAP GABARAPL2 GAPDH GAR1 GCFC2 GCN1 GEMIN2 GEMIN4 GEMIN5 GFAP GLA GLYR1 GMPPA GNB1 GNB2
GNB4 GNL2 GNL3 GOLGA2 GPATCH4 GPC4 GPC6 GRSF1 GRWD1 GSN GSTP1 GTF2I GTF3C1 GTF3C2 GTF3C4 GTF3C5 GTPBP10 GTPBP4 GYS1 H1-0 H1-1 H1-10 H1-2 H1-5 H2AC4
H2AX H2AZ2 H2BC13 H2BC21 H3C2 H4C6 HACD3 HADHA HADHB HARS2 HAT1 HDAC1 HDAC11 HDAC2 HDLBP HEATR1 HEXIM1 HHIP HJURP HLA-B HNF4A HNRNPA0 HNRNPA1 HNRNPA1L2 HNRNPA2B1
HNRNPA3 HNRNPAB HNRNPC HNRNPD HNRNPDL HNRNPF HNRNPH1 HNRNPH2 HNRNPH3 HNRNPK HNRNPL HNRNPM HNRNPR HNRNPU HNRNPUL1 HNRNPUL2 HP1BP3 HPRT1 HPSE HSD17B10 HSD17B12 HSD17B4 HSDL2 HSP90AA1 HSP90AA2P
HSP90AB1 HSP90B1 HSPA1B HSPA1L HSPA4 HSPA5 HSPA6 HSPA7 HSPA8 HSPA9 HSPD1 HSPE1 HSPH1 HUWE1 IARS1 IFI16 IGF2BP1 IGF2BP2 IGF2BP3 IK IKZF1 ILF2 ILF3 IMP3 IMPDH2
INTS1 IPO5 IQGAP1 JUP KARS1 KBTBD6 KCNH2 KCTD12 KDM1A KEAP1 KHDRBS1 KHSRP KPNA2 KPNB1 KRI1 KRT1 KRT10 KRT13 KRT14 KRT16 KRT2 KRT24 KRT5 KRT6C KRT71
KRT75 KRT9 KYAT3 LACTB LAMA5 LARP1 LARP4 LARS1 LGALS3BP LGALS7B LGMN LLGL1 LRPPRC LRRC59 LSM2 LUC7L3 LUZP2 LYAR MAGT1 MAIP1 MAPKAPK2 MARK2 MARS1 MATR3 MCCC2
MCM3 MCM5 MDH2 MDN1 ME2 MICU1 MICU2 MIDEAS MIF MKI67 MLF2 MOGS MOV10 MPHOSPH10 MPP2 MRM1 MRPL12 MRPL15 MRPL18 MRPL40 MRPL41 MRPL48 MRPL9 MRPS12 MRPS14
MRPS15 MRPS16 MRPS17 MRPS18B MRPS2 MRPS23 MRPS26 MRPS27 MRPS28 MRPS31 MRPS34 MRPS35 MRPS7 MRPS9 MSH6 MTDH MTFMT MTHFD1 MTREX MYBBP1A MYCBP2 MYH14 MYH9 MYL6 MYL6B
MYO1B MYO1C MYO6 NAA38 NAP1L1 NARS1 NAT10 NCAPD3 NCCRP1 NCOA7 NDUFA10 NEDD4 NEK9 NELFE NIP7 NIPSNAP1 NIPSNAP2 NKRF NOA1 NOC2L NOC3L NOC4L NOLC1 NOM1 NONO
NOP14 NOP16 NOP2 NOP53 NOP56 NOP58 NOP9 NPM1 NRF1 NSMAF NSUN2 NUCLEOLIN NUDT1 NUDT16L1 NUDT21 NUMA1 NUP133 NUP153 NUP210 NUP85 NUP88 NUP93 NUP98 NXF1 OBI1
PABPC1 PABPC4 PABPN1 PARP1 PAXBP1 PCBD1 PCBP1 PDCD11 PDHB PDIA6 PDXK PELP1 PES1 PFN1 PGAM2 PGAM5 PHF5A PHIP PKP3 PLCD3 PLEC PLK1 PLOD1 PLRG1 PML
PNN PNO1 PNPLA6 POF1B POFUT2 POLD1 POLR1A POLR1C POLR1G POLR2A POLR2B POLR2C POLR2E POLR2I POLRMT POP1 PPA1 PPAN PPIA PPP1CA PPP1CC PPP1R10 PPP1R16A PPP2CA PPP2R1A
PPP2R2B PPP6R1 PPP6R3 PRDX1 PRDX2 PRDX3 PRDX4 PRH2 PRKAA1 PRKAG1 PRKCI PRKCZ PRKDC PRMT1 PRP4K PRPF19 PRPF3 PRPF4 PRPF6 PRPF8 PRRC2C PSIP1 PSMB1 PSMC4 PSME3
PTBP1 PTCD3 PTRH2 PUF60 PUM3 PUS1 PWP1 PYCR3 QARS RAB3GAP2 RANBP6 RARS1 RB1 RBBP4 RBBP7 RBM12B-AS1 RBM14 RBM15 RBM17 RBM19 RBM22 RBM26 RBM28 RBM3 RBM34
RBM39 RBM42 RBMX RBMXL2 RCBTB1 RCN1 RCN2 RCOR2 RDX RFC5 RIF1 RNF2 RNMT RO60 RPF2 RPL10 RPL10A RPL10L RPL11 RPL12 RPL13 RPL13A RPL14 RPL15 RPL17
RPL18 RPL18A RPL19 RPL21 RPL22 RPL23 RPL23A RPL24 RPL26 RPL26L1 RPL27 RPL27A RPL28 RPL29 RPL3 RPL30 RPL31 RPL32 RPL35 RPL36 RPL36A RPL36AL RPL37A RPL38 RPL4
RPL5 RPL6 RPL7 RPL7A RPL7L1 RPL8 RPLP0 RPLP1 RPLP2 RPN1 RPN2 RPS10 RPS11 RPS12 RPS13 RPS14 RPS15 RPS15A RPS16 RPS17 RPS18 RPS2 RPS20 RPS23 RPS24
RPS25 RPS26 RPS27 RPS28 RPS29 RPS3 RPS3A RPS4X RPS5 RPS6 RPS7 RPS8 RPS9 RPSA RRP1 RRP12 RRP1B RRS1 RSL1D1 RTCA RTCB RTRAF RUNX1 RUVBL1 RUVBL2
S100A7 S100A8 SART1 SCYL2 SDAD1 SDHA SDHB SEC16A SEC23A SEC23B SEC24A SEC24B SEC24C SEC61B SERBP1 SERPINB4 SF3A1 SF3B1 SF3B2 SF3B3 SF3B4 SF3B5 SFN SFPQ SGPL1
SH3GLB1 SH3GLB2 SHOC2 SIRT7 SLC1A3 SLC25A3 SLC25A42 SLC25A5 SLC25A6 SLC27A2 SLC3A2 SLIRP SLK SLTM SMARCB1 SMC1A SMC3 SMC4 SMN2 SND1 SNRNP200 SNRNP70 SNRPA SNRPA1 SNRPB
SNRPB2 SNRPC SNRPD1 SNRPD2 SNRPD3 SNRPE SNRPG SNU13 SNW1 SON SOX15 SPTAN1 SPTBN1 SQSTM1 SREK1 SRP14 SRP9 SRPK1 SRPK2 SRPRA SRPRB SRRM1 SRRM2 SRSF1 SRSF10
SRSF11 SRSF2 SRSF3 SRSF5 SRSF6 SRSF7 SSB SSBP1 SSR4 STAG1 STAU1 STBD1 STRAP SUGT1 SUMO3 SUPT16H SYNCRIP SYNE1 SYNE2 TAF15 TARBP2 TARDBP TARS2 TBC1D15 TBL2
TCOF1 TCP1 TECR TEFM TEX10 TF TFB2M TFG TFIP11 TFRC THBS1 THEM6 THOC6 THRAP3 TIA1 TIAL1 TIMM50 TJP1 TMEM109 TMEM160 TNRC6B TOP1 TOP2A TOP2B TOX4
TPI1 TRA2A TRAP1 TRIM28 TRIP12 TRMT112 TRMT6 TRMT61A TSLIG3B TSR1 TSR2 TTC27 TTF2 TUBA1C TUBA4A TUBB TUBB1 TUBB2A TUBB4B TUFM TXN U2AF1 U2AF2 U2SURP UBA52
UBAP2L UBB UBC UBR5 UBTF UFL1 UNC45A UNC80 UPF1 USP10 USP39 USP7 UTP14A UTP18 UTP23 UTP3 UTP4 UTP6 VIM VPS13D WBP2 WDFY3 WDR18 WDR33 WDR36
WDR74 WDR77 WRNIP1 XAB2 XRCC5 XRCC6 XRN2 YAE1 YBX1 YBX2 YBX3 YLPM1 YTHDC2 YTHDF2 YWHAE YWHAG YWHAQ YWHAZ ZC3H11A ZC3H15 ZC3H4 ZC3HAV1 ZC3HAV1L ZCCHC3 ZFP91
ZFR ZMYM2 ZNF326 ZNF510 ZNF512B ZNF787 ZNRD2

Gene list: DDX27
DEAD (Asp-Glu-Ala-Asp) box polypeptide 27. DEAD box proteins, characterized by the conserved motif Asp-Glu-Ala-Asp (DEAD), are putative RNA helicases. They are implicated in a number of cellular processes involving alteration of RNA secondary structure such as translation initiation, nuclear and mitochondrial splicing, and ribosome and spliceosome assembly. Based on their distribution patterns, some members of this family are believed to be involved in embryogenesis, spermatogenesis, and cellular growth and division. This gene encodes a DEAD box protein, the function of which has not been determined. [provided by RefSeq, Jul 2008] (NCBI Entrez Gene Database, 55661)
Link: http://www.ncbi.nlm.nih.gov/gene/55661
